microRNA set: chr16 535316 543366
Species: Homo sapiens
Database: miEAA, miRBase Cluster precursor

microRNAs (2):
- hsa-mir-3176
- hsa-mir-5587
